# PD233895

Organism: Homo sapiens
Source: Probes & Drugs

Targets (7):
- ALDH1A1 (aldehyde dehydrogenase 1 family member A1): biochemical pActivity 4.5
- ALOX15 (arachidonate 15-lipoxygenase): biochemical pActivity 5.0
- MAPK1 (mitogen-activated protein kinase 1): biochemical pActivity 4.4
- MAPT (microtubule associated protein tau): biochemical pActivity 4.45
- PKM (pyruvate kinase M1/2): biochemical pActivity 6.1
- RORC (RAR related orphan receptor C): biochemical pActivity 5.8
- TIMM10 (translocase of inner mitochondrial membrane 10): biochemical pActivity 4.62
